Derlin-1 retrotranslocation complex (GO:0036513)
Mus musculus, miEAA, GO Annotations indirect mature

microRNAs (18):
- mmu-miR-129-5p
- mmu-miR-136-5p
- mmu-miR-153-3p
- mmu-miR-15a-5p
- mmu-miR-1912-3p
- mmu-miR-335-3p
- mmu-miR-3473c
- mmu-miR-362-5p
- mmu-miR-425-5p
- mmu-miR-448-3p
- mmu-miR-450b-5p
- mmu-miR-455-3p
- mmu-miR-466l-3p
- mmu-miR-669f-3p
- mmu-miR-883a-3p
- mmu-miR-883a-5p
- mmu-miR-883b-3p
- mmu-miR-9-5p
